Organism: Homo sapiens
Source: GenCC gene-disease validity submissions

Genes (1):
- TMC6 (transmembrane channel like 6): strong (autosomal recessive, Ambry Genetics); strong (autosomal recessive, Labcorp Genetics (formerly Invitae)) PMID:12426567 PMID:12938792; strong (autosomal recessive, PanelApp Australia) PMID:12426567 PMID:15042430; definitive (autosomal recessive, G2P) PMID:12426567 PMID:17011789

Disease: epidermodysplasia verruciformis, susceptibility to, 1
Identifier: MONDO:0100045
